Relations of Homo sapiens STAP2 in curated interaction databases, through Pathway Commons

STAP2 interacts with BLK (IntAct/BioGRID) [PMID 32296183]; BMP4 (HPRD) [PMID 7644468]; BPNT1 (BioGRID) [PMID 35831314]; CBL (BioGRID) [PMID 17675501, 19401194]; CFTR (IntAct) [PMID 35156780]; CHUK (IntAct/BioGRID/HPRD) [PMID 16365431]; CSF1R (BioGRID) [PMID 17512498]; EGFR (IntAct/BioGRID) [PMID 24658140, 25402006, 28986450, 31980649]; FANCA (IntAct) [PMID 31585087]; GNB1 (IntAct) [PMID 31585087]; GRB2 (IntAct) [PMID 31585087]; GUCY2C (IntAct) [PMID 31585087]; HNF1A (BIND) [PMID 14988562]; HNRNPL (BioGRID) [PMID 28611215]; HSPD1 (IntAct) [PMID 31585087]; IKBKB (IntAct/BioGRID/HPRD) [PMID 16365431]; JAK2 (HPRD) [PMID 12540842]; KEAP1 (IntAct/BioGRID) [PMID 32296183]; KIF2A (IntAct) [PMID 31585087]; LIFR (IntAct) [PMID 31585087]; MLH1 (IntAct/BioGRID) [PMID 20706999]; MYD88 (IntAct/BioGRID/HPRD) [PMID 16365431]; PADI1 (IntAct/BioGRID) [PMID 28514442, 33961781]; PTBP1 (BioGRID) [PMID 35831314]; PTK2 (BioGRID) [PMID 17675501].
STAP2 interacts with PTK6 (BioGRID/HPRD) [PMID 10980601]; RBMS2 (BioGRID) [PMID 35831314]; SEPTIN7 (IntAct/BioGRID) [PMID 30021884]; SERPINB1 (BioGRID) [PMID 35831314]; SRC (HPRD) [PMID 12540842]; STAT3 (HPRD) [PMID 12540842]; STAT5A (IntAct/HPRD) [PMID 15611091]; STAT5B (IntAct/HPRD) [PMID 15611091]; TXK (IntAct/BioGRID) [PMID 32296183]; YES1 (IntAct/BioGRID) [PMID 32296183].